Organism: Canis lupus familiaris
Source: Gene Ontology annotations
Aspect: molecular function
Evidence codes: IBA biological aspect of ancestor; IEA electronic annotation

Genes annotated directly (1):
- ETNPPL: enables, IEA; IBA

GO term: ethanolamine-phosphate phospho-lyase activity
Catalysis of the reaction: H2O + phosphoethanolamine = acetaldehyde + NH4 + phosphate.
Identifier: GO:0050459
Parent terms: is a carbon-oxygen lyase activity, acting on phosphates
